# transforming growth factor beta receptor binding

Organism: Macaca mulatta
Source: Gene Ontology annotations
Aspect: molecular function
Evidence codes: IBA biological aspect of ancestor; IEA electronic annotation; ISS sequence or structural similarity

Binding to a transforming growth factor beta receptor.

Genes annotated directly (2):
- AMH (anti-Mullerian hormone): enables, IBA; IEA
- TGFB2 (transforming growth factor beta 2): enables, IEA; ISS

Genes annotated directly: enables, IEA (11):
- TGFBRAP1 (transforming growth factor beta receptor associated protein 1)
- LOC697008 (pyrroline-5-carboxylate reductase 2 pseudogene)
- SMAD3 (SMAD family member 3)
- TGFB1 (transforming growth factor beta 1)
- RASL11B (RAS like family 11 member B)
- SMAD2 (SMAD family member 2)
- TGFB3 (transforming growth factor beta 3)
- LRG1 (leucine rich alpha-2-glycoprotein 1)
- LOC699676
- SMURF1 (SMAD specific E3 ubiquitin protein ligase 1)
- USP15 (ubiquitin specific peptidase 15)

Further genes annotated to more specific terms (10):
- ENG (endoglin)
- SMAD7 (SMAD family member 7)
- TGFBR1 (transforming growth factor beta receptor 1)
- TGFBR3 (transforming growth factor beta receptor 3)
- SNX6 (sorting nexin 6)
- FKBP1A (FKBP prolyl isomerase 1A)
- FERMT2 (FERM domain containing kindlin 2)
- TGFBR2 (transforming growth factor beta receptor 2)
- SMAD6 (SMAD family member 6)
- TGFBR3L (transforming growth factor beta receptor 3 like)

Identifier: GO:0005160
Synonyms: TGF-beta receptor binding; TGFbeta receptor binding
Parent terms: is a cytokine receptor binding
Child terms with annotated genes: type II transforming growth factor beta receptor binding (9); type I transforming growth factor beta receptor binding (11); type III transforming growth factor beta receptor binding (3)
